microRNA set: host cell
Species: Homo sapiens
Database: miEAA, miRPathDB GO Cellular component mature

microRNAs (12):
- hsa-miR-6847-5p
- hsa-miR-6508-5p
- hsa-miR-652-3p
- hsa-miR-769-3p
- hsa-miR-130b-3p
- hsa-miR-221-3p
- hsa-miR-181b-5p
- hsa-miR-2054
- hsa-miR-93-5p
- hsa-miR-4797-5p
- hsa-miR-203a-3p
- hsa-miR-8067
